Organism: Homo sapiens
Source: miEAA, KEGG mature

microRNAs (202):
hsa-let-7b-5p hsa-let-7f-5p hsa-miR-122-5p hsa-miR-1224-3p hsa-miR-1248 hsa-miR-1257 hsa-miR-1262 hsa-miR-1267 hsa-miR-1273h-5p hsa-miR-1281 hsa-miR-1304-3p hsa-miR-1307-3p hsa-miR-1343-5p hsa-miR-143-5p hsa-miR-1470 hsa-miR-148b-3p hsa-miR-149-3p hsa-miR-150-5p hsa-miR-153-5p hsa-miR-155-5p hsa-miR-1827 hsa-miR-186-3p hsa-miR-186-5p hsa-miR-1908-3p hsa-miR-1908-5p
hsa-miR-204-5p hsa-miR-20b-3p hsa-miR-2114-5p hsa-miR-218-5p hsa-miR-2355-5p hsa-miR-24-3p hsa-miR-25-3p hsa-miR-26b-5p hsa-miR-298 hsa-miR-30a-5p hsa-miR-30b-3p hsa-miR-30b-5p hsa-miR-30c-1-3p hsa-miR-30c-2-3p hsa-miR-30c-5p hsa-miR-30d-5p hsa-miR-30e-5p hsa-miR-3121-3p hsa-miR-3122 hsa-miR-3123 hsa-miR-3129-3p hsa-miR-3135b hsa-miR-3136-5p hsa-miR-3145-5p hsa-miR-3150a-3p
hsa-miR-3163 hsa-miR-3175 hsa-miR-3190-5p hsa-miR-3199 hsa-miR-32-5p hsa-miR-324-3p hsa-miR-335-5p hsa-miR-3606-5p hsa-miR-3612 hsa-miR-363-3p hsa-miR-3650 hsa-miR-3652 hsa-miR-365a-5p hsa-miR-365b-5p hsa-miR-3660 hsa-miR-3664-5p hsa-miR-367-3p hsa-miR-367-5p hsa-miR-3679-3p hsa-miR-3688-3p hsa-miR-3689a-3p hsa-miR-3689b-3p hsa-miR-3689c hsa-miR-374a-5p hsa-miR-377-3p
hsa-miR-383-3p hsa-miR-3913-5p hsa-miR-3925-5p hsa-miR-3926 hsa-miR-3944-5p hsa-miR-4266 hsa-miR-4284 hsa-miR-4286 hsa-miR-4293 hsa-miR-4423-5p hsa-miR-4430 hsa-miR-4433a-3p hsa-miR-4439 hsa-miR-4446-5p hsa-miR-4468 hsa-miR-4499 hsa-miR-4506 hsa-miR-450a-1-3p hsa-miR-451b hsa-miR-4526 hsa-miR-4537 hsa-miR-455-3p hsa-miR-4638-5p hsa-miR-4639-3p hsa-miR-4645-3p
hsa-miR-4667-3p hsa-miR-4667-5p hsa-miR-4668-3p hsa-miR-4683 hsa-miR-4695-5p hsa-miR-4700-5p hsa-miR-4701-3p hsa-miR-4701-5p hsa-miR-4728-5p hsa-miR-4732-5p hsa-miR-4746-3p hsa-miR-4755-5p hsa-miR-4767 hsa-miR-4768-3p hsa-miR-4772-3p hsa-miR-4779 hsa-miR-4789-5p hsa-miR-484 hsa-miR-491-3p hsa-miR-5006-3p hsa-miR-5009-3p hsa-miR-500a-3p hsa-miR-500a-5p hsa-miR-501-5p hsa-miR-503-5p
hsa-miR-504-3p hsa-miR-508-5p hsa-miR-5093 hsa-miR-5186 hsa-miR-5193 hsa-miR-520d-5p hsa-miR-524-5p hsa-miR-548az-5p hsa-miR-548c-3p hsa-miR-548s hsa-miR-548t-5p hsa-miR-5583-5p hsa-miR-5588-3p hsa-miR-5690 hsa-miR-5693 hsa-miR-5698 hsa-miR-595 hsa-miR-615-3p hsa-miR-642a-5p hsa-miR-6499-3p hsa-miR-650 hsa-miR-6501-5p hsa-miR-651-5p hsa-miR-6512-3p hsa-miR-6513-5p
hsa-miR-6516-5p hsa-miR-661 hsa-miR-663a hsa-miR-665 hsa-miR-6720-3p hsa-miR-6720-5p hsa-miR-6736-5p hsa-miR-6741-3p hsa-miR-6742-3p hsa-miR-6747-3p hsa-miR-6763-5p hsa-miR-6771-3p hsa-miR-6776-5p hsa-miR-6778-3p hsa-miR-6779-5p hsa-miR-6780a-5p hsa-miR-6785-5p hsa-miR-6787-5p hsa-miR-6788-5p hsa-miR-6791-3p hsa-miR-6794-3p hsa-miR-6799-5p hsa-miR-6806-5p hsa-miR-6808-5p hsa-miR-6823-5p
hsa-miR-6825-5p hsa-miR-6829-3p hsa-miR-6832-5p hsa-miR-6849-3p hsa-miR-6850-3p hsa-miR-6857-3p hsa-miR-6883-5p hsa-miR-6888-5p hsa-miR-6890-3p hsa-miR-6893-5p hsa-miR-7-5p hsa-miR-7106-5p hsa-miR-7109-3p hsa-miR-744-3p hsa-miR-760 hsa-miR-766-3p hsa-miR-767-5p hsa-miR-7977 hsa-miR-8052 hsa-miR-8089 hsa-miR-887-5p hsa-miR-891a-3p hsa-miR-92a-3p hsa-miR-92b-3p hsa-miR-939-5p
hsa-miR-940 hsa-miR-943

microRNA set: Glycosphingolipid biosynthesis - ganglio series
